Gene list: COLO 824
Species: Homo sapiens
Database: Enrichr library DepMap WG CRISPR Screens Sanger CellLines 2019
Set type: genes whose CRISPR knockout reduces the fitness of a cancer cell line
Resource: https://depmap.org/

Genes (143):
ACKR4, ACO2, ACTR8, ADH5, AGAP7P, ANGPTL3, ANKRD36, ARF6, ARPC1A, ATL2, ATP5F1B, ATP5F1C, ATP5PB, ATP5PD, BCL2, BOD1L1, BRD8, BTAF1, CAB39, CALM2, CCDC82, CCNB1, CDK12, CEP55, CHD4,
CIT, CNTNAP3B, CPOX, CRLS1, CSTF2, DCP2, DDA1, DEFB103B, DEFB129, DLD, DLST, DPY30, DSTN, E2F3, EAPP, EEF1G, EIF4G2, ELP2, ELP5, ELP6, FAM204A, FAR2, FBXO7, FCGR1A, FECH,
FPGS, GFPT1, GOT2, H2AC20, H2BC21, H2BC5, HIBCH, HNRNPA2B1, HSBP1, HSP90B1, HSPD1, IFNGR1, INTS5, ISCA1, ISY1-RAB43, ITGAV, ITGB5, KANSL1, KCTD10, KIF14, KPNA2, KPNA4, KRTAP4-12, LCMT1, LEMD2,
LIAS, LLPH, LUZP6, MALL, MCPH1, MIS18BP1, MOB4, MRPL45, MYH9, NAE1, NAMPT, NDUFB10, NFIB, NFYB, NHLRC2, NT5C3A, NXT1, OGDH, ORC5, PFDN1, PFDN5, PIGC, POTEG, PRAMEF7, PSMC5,
PSMG2, PTK2, PTPA, RAP1B, RMI1, RNF103-CHMP3, RNF11, RNF4, RTEL1, SDHD, SEC61B, SEC62, SGF29, SKAP2, SKP2, SLC25A38, SOX10, SPIN2A, STN1, TADA2A, TADA3, TBP, TCEAL7, TIMM23, TMEM167A,
TNP1, TRIM48, TRMT11, TRPM7, TSC2, UROD, UROS, UTP23, VBP1, VRK1, WAC, WDR46, WDR7, YEATS4, ZNF479, ZNF69, ZNF730, ZZZ3
